Organism: Escherichia coli K-12
Source: Gene Ontology annotations
Aspect: biological process
Evidence codes: IBA biological aspect of ancestor; IDA direct assay; IEA electronic annotation; IGI genetic interaction; IMP mutant phenotype

Genes annotated directly (12):
- ssuA (aliphatic sulfonate ABC transporter periplasmic binding protein): acts upstream of or within, IGI with ssuB, ssuC, ssuD, ssuE PMID:10506196 | involved in, IGI with EcoCyc:EG12358, EcoCyc:G6476, EcoCyc:G6477, EcoCyc:G6479 PMID:10506196
- dcyD (D-cysteine desulfhydrase): acts upstream of or within, IDA PMID:11527960
- sufS (L-cysteine desulfurase): acts upstream of or within, IDA PMID:23068614
- ssuC (aliphatic sulfonate ABC transporter membrane subunit): involved in, IGI with ssuA, ssuB, ssuD, ssuE PMID:10506196
- cysN (sulfate adenylyltransferase subunit 1): acts upstream of or within, IMP PMID:2828368 | involved in, IEA; IBA
- cysH (phosphoadenosine phosphosulfate reductase): acts upstream of or within, IDA PMID:7588765
- sufE (sulfur carrier protein SufE): involved in, IEA
- cysQ (3'(2'),5'-bisphosphate nucleotidase): involved in, IEA
- cysP (thiosulfate/sulfate ABC transporter periplasmic binding protein CysP): acts upstream of or within, IMP PMID:2188959 | involved in, IBA
- sbp (sulfate/thiosulfate ABC transporter periplasmic binding protein Sbp): acts upstream of or within, IDA PMID:7608089 | involved in, IBA
- tauD (taurine dioxygenase): acts upstream of or within, IMP PMID:8808933 | involved in, IBA
- cysD (sulfate adenylyltransferase subunit 2): acts upstream of or within, IDA PMID:2828368

Further genes annotated to more specific terms (102):
thiD, birA, gshA, coaA, thiL, pdxK, citF, cof, mtn, metC, bioC, acs, scpC, cyuA, chaC, yihT, cysB, metK, yjjX, dxs, yfcF, bioA, gss, asd, dfp,
thiS, cysK, cysI, lipA, thrA, cysC, thiI, thiC, wcaB, dmsB, tesB, metE, metH, metA, lipB, cysM, coaD, thiG, thiH, dmsA, cysJ, cysE, cyuP, yibF, coaE,
yciA, citE, iscU, thiF, cysZ, yihR, fabI, speG, fabG, cbl, scpA, yihV, bidA, citD, accD, aceF, metL, yihS, tusA, decR, accB, dmsC, metF, iscS, rutA,
csdA, thiK, gor, ssuD, ynfG, gshB, mmuM, metB, bioH, sucC, bioD, bioB, yhfS, ggt, yajO, thiE, thiM, metJ, accC, ackA, yjcS, yihU, bioF, pta, accA,
ssuE, fadD

GO term: sulfur compound metabolic process
The chemical reactions and pathways involving the nonmetallic element sulfur or compounds that contain sulfur, such as the amino acids methionine and cysteine or the tripeptide glutathione.
Identifier: GO:0006790
Synonyms: sulfur metabolism; sulphur metabolic process; sulphur metabolism
Parent terms: is a metabolic process
Child terms with annotated genes: sulfur amino acid metabolic process (32); sulfate assimilation (7); acyl-CoA metabolic process (17); glutathione metabolic process (8); biotin metabolic process (10); lipoate metabolic process (2); coenzyme A metabolic process (5); dimethyl sulfoxide metabolic process (4); dodecyl sulfate metabolic process (1); alkanesulfonate metabolic process (4); S-methylmethionine metabolic process (1); thiamine-containing compound metabolic process (17); sulfur compound biosynthetic process (65); sulfur compound catabolic process (22); S-adenosylmethionine metabolic process (2); 3'-phosphoadenosine 5'-phosphosulfate metabolic process (1); thiazole metabolic process (3); hydrogen sulfide metabolic process (6)
